Therapeutic Target Database, clinical trial target

Drugs by highest clinical status
Phase 1: SOR-C13 (inhibitor)
Investigative: 2-APB (activator)

Function: Calcium selective cation channel probably involved in Ca(2+) uptake in various tissues, including Ca(2+) reabsorption in intestine. The channel is activated by low internal calcium level, probably including intracellular calcium store depletion, and the current exhibits an inward rectification. Inactivation includes both, a rapid Ca(2+)-dependent and a slower Ca(2+)-calmodulin- dependent mechanism, the lattermay be regulated by phosphorylation. In vitro, is slowly inhibited by Mg(2+) in a voltage-independent manner. Heteromeric assembly with TRPV5 seems to modify channel properties. TRPV5-TRPV6 heteromultimeric concatemers exhibit voltage-dependent gating.
Class: Transient receptor potential catioin channel
Synonyms: Transient receptor potential cation channel subfamily V, member 6; TRPV6; HTRP8; ECaC2; Calcium transport protein CaT1; Calcium channel CAT1
Gene: TRPV6
Target: Transient receptor potential cation channel V6 (TRPV6)
